FOXS1 (forkhead box S1)
Homo sapiens, ChEA3 tissue library, adipose

Content: genes co-expressed with the factor in samples of this tissue

Co-expressed genes (300):
NPDC1, PRR14, CRIP2, NHERF2, RAB11B, PALM, TINAGL1, BCAM, SIGIRR, COXFA4L2, HSPB1, AVPR2, RNF208, LIMS2, KIFC2, SH2B1, MYL9, CPLX1, TMEM259, LZTS2, SDR39U1, CDC37, SH3GLB2, NPEPL1, SORBS3,
ZNF358, EGFL7, RNPEPL1, EXOC3L1, SPSB3, ACBD4, TLE2, CDC42EP1, DCAF15, GJA4, ARRDC1, TLE5, CYGB, PEAR1, ZDHHC8, INPP5E, CDH24, HDAC10, ZMIZ2, LYL1, PAXX, UCKL1, CUEDC1, FRS3, LZTR1,
ADM5, JAG2, USF2, PKN3, ZNF865, TBC1D17, ATG4B, TNK2, TAF1C, MMP28, TMEM184B, SF3A2, CENPT, KANK3, ARL8A, GIPC1, RHOT2, RASIP1, TEPSIN, SLC2A4RG, H1-10, TSPAN4, SAP25, YPEL3, ZFTRAF1,
FADS3, TMEM175, INF2, AC255361.1, TBKBP1, LCAT, RRAS, RUSC1, FBXL6, SOD3, C2CD4C, ABHD17A, GAS2L1, SNRNP70, IDUA, DDAH2, CYB5R3, RFNG, CLDN5, PNPLA2, PPP2R5B, GET4, MMP24OS, LIME1, ULK1,
MOB2, CCM2L, C1QTNF4, CDK2AP2, FHIP2B, SSBP4, GLI4, KIF26A, TNFRSF18, CIMAP1D, AKAP17A, EHD2, PRICKLE4, CCDC154, VEGFB, RBM42, LOC440461, TSPAN9, DGKZ, NUCB1, MED15, ARHGAP33, MAP3K11, FAM167B, NOXA1,
SYNGR2, CCS, GDI1, RALY, CRELD1, STING1, LTBP3, PTMS, EGLN2, SEPTIN5, SH2D3C, STARD3, C6orf136, INO80E, CROCC, ZNF362, SOX18, RELA, WASH7P, CPTP, ATF6B, SYCE1L, DMPK, RANBP3, FAM156B,
PNMA8B, EPOR, MBD6, SCNN1D, LFNG, LMF2, PLA2G4B, PTP4A3, NAGLU, CDK10, CLEC14A, MTMR9LP, SYVN1, GDPD3, SELENOW, DLX5, CLEC3B, ARAF, COL18A1, WASH3P, SLC75A1, TNFRSF14, NAPA, PLA2G6, FSTL3,
ARHGEF40, FLOT1, TCEA2, MAPRE3, ARHGDIA, COX4I2, CSNK1E, FAM193B, GNAI2, EPHB4, VWA1, PTOV1, C16orf86, INKA1, RGS11, MTA1, PLAC9, VPS28, FAM234A, SCARF1, ARHGEF17, TELO2, RP11-229P13.27, BGLAP, PLEKHG5,
DXO, CDK11B, MINK1, MAP1LC3A, ZNF467, DAB2IP, PPP2R3B, MAP3K10, COL11A2, PCBP4, DPP7, ZFPL1, WRAP73, RARRES2, SSBP3, DCST2, SRRT, MIB2, C1QTNF5, BAG6, TESK1, CLCN7, ACD, HSPA12B, TRIM47,
C1orf159, SEMA5B, ACTN4, PACS2, DECR2, EML3, PPP1R12C, KAT2A, PNKP, TRIP10, CCDC124, CST3, MUM1, ID1, CKB, GPX1, DNAJB2, TRIM8, ADAMTS10, RNF167, CD151, ABCA2, ATP13A2, HES5, RTL8C,
GP1BB, POLR2E, HSF4, CAPNS1, PHF1, PPDPF, WFS1, TMUB1, SPNS2, TNFSF12, RP11-864I4.1, MAPK3, LRCH4, SSH3, YBX2, BCRP3, EXD3, TCF7L1, GSDMD, UBALD1, AKT1S1, JMJD8, MYO15B, LEMD2, PIGZ,
PYGO2, RP11-274B21.3, SLC35C1, ENGASE, NME4, ERF, AGPAT2, ARHGEF1, PLVAP, ABTB1, PARP10, RP4-583P15.15, CIMAP1B, DTX3, RGL2, HAPLN2, INTS15, EGFL8, SLC12A4, PXDC1, LRP3, LTBP4, PIGQ, SLC26A10P, GNPTG
